Organism: Homo sapiens
Source: Probes & Drugs

Targets (4):
- CHRM1 (cholinergic receptor muscarinic 1): antagonist
- CHRM2 (cholinergic receptor muscarinic 2): antagonist
- CHRM3 (cholinergic receptor muscarinic 3): antagonist
- CHRM5 (cholinergic receptor muscarinic 5): binding agent

Compound: ANISOTROPINE METHYLBROMIDE
